ferric iron binding
Canis lupus familiaris, Gene Ontology annotations

Binding to a ferric iron ion, Fe(III).

Identifier: GO:0008199
Parent terms: is a iron ion binding
Aspect: molecular function
Evidence codes: IBA biological aspect of ancestor; IEA electronic annotation

Genes annotated directly (3):
- A0A8I3P4S2: enables, IEA
- FXN (frataxin): enables, IEA
- MIOX (myo-inositol oxygenase): enables, IEA

Genes annotated directly: enables, IEA; IBA (14):
A0A8I3NVK3, A0A8I3MXD9, LOC102154317, LOC119868428, LOC608550, A0A8I3PJ77, LOC119878918, FTL, A0A8I3P3K6, A0A8I3NVC2, LOC119877428, A0A8I3S221, FTH1, LOC484507
